# excitatory chemical synaptic transmission

Organism: Homo sapiens
Source: Harmonizome dataset GO Biological Process Annotations 2025
Set type: biological process
Association: gene-biological process associations from curated gene annotations
Measurement: association by literature curation

Genes (7):
PDLIM4, GRIN2C, GRIN2B, GPRIN1, GRIN2A, SHISA6, GRIN2D

Link: http://amigo.geneontology.org/amigo/term/GO:0098976
